cellular response to glucocorticoid stimulus (GO:0071385)
Mus musculus, miEAA, GO Annotations indirect mature

microRNAs (51):
- mmu-miR-466i-5p
- mmu-miR-466e-5p
- mmu-miR-466o-3p
- mmu-miR-669c-3p
- mmu-miR-30e-5p
- mmu-miR-1897-5p
- mmu-miR-669f-3p
- mmu-miR-466a-5p
- mmu-miR-467f
- mmu-miR-3059-5p
- mmu-miR-205-5p
- mmu-miR-1192
- mmu-miR-223-3p
- mmu-miR-466p-5p
- mmu-miR-9-5p
- mmu-miR-466m-3p
- mmu-miR-709
- mmu-miR-466i-3p
- mmu-miR-466d-5p
- mmu-miR-5130
- mmu-miR-758-3p
- mmu-miR-150-5p
- mmu-miR-495-3p
- mmu-miR-362-3p
- mmu-miR-5107-5p
- mmu-miR-136-5p
- mmu-miR-34b-5p
- mmu-miR-338-3p
- mmu-miR-129-5p
- mmu-miR-182-5p
- mmu-miR-15a-5p
- mmu-miR-19b-3p
- mmu-miR-1187
- mmu-miR-329-3p
- mmu-miR-20a-5p
- mmu-miR-28b
- mmu-miR-466o-5p
- mmu-miR-425-5p
- mmu-miR-466b-5p
- mmu-miR-466c-5p
- mmu-miR-28c
- mmu-miR-362-5p
- mmu-miR-344-3p
- mmu-miR-466k
- mmu-miR-466q
- mmu-miR-466f-3p
- mmu-miR-29a-3p
- mmu-miR-26a-5p
- mmu-miR-466l-5p
- mmu-miR-3057-5p
- mmu-miR-155-5p
